Organism: Homo sapiens
Source: Harmonizome dataset Pathway Commons Protein-Protein Interactions
Set type: interacting protein
Association: protein-protein associations from low-throughput or high-throughput protein-protein interaction data
Measurement: association by data aggregation

Genes (1):
- UBC (ubiquitin C)

Set: IL17RC
interleukin 17 receptor C. This gene encodes a single-pass type I membrane protein that shares similarity with the interleukin-17 receptor (IL-17RA). Unlike IL-17RA, which is predominantly expressed in hemopoietic cells, and binds with high affinity to only IL-17A, this protein is expressed in nonhemopoietic tissues, and binds both IL-17A and IL-17F with similar affinities. The proinflammatory cytokines, IL-17A and IL-17F, have been implicated in the progression of inflammatory and autoimmune diseases. Multiple alternatively spliced transcript variants encoding different isoforms have been detected for this gene, and it has been proposed that soluble, secreted proteins lacking transmembrane and intracellular domains may function as extracellular antagonists to cytokine signaling. [provided by RefSeq, Feb 2011] (NCBI Entrez Gene Database, 84818)
Link: http://www.ncbi.nlm.nih.gov/gene/84818
